Organism: Xenopus laevis
Source: Gene Ontology annotations
Aspect: biological process
Evidence codes: IEA electronic annotation

Genes annotated directly (2):
- snx5.L (sorting nexin 5 L homeolog): acts upstream of or within, IEA
- snx5.S (sorting nexin 5 S homeolog): acts upstream of or within, IEA

Further genes annotated to more specific terms (1):
- snx33.S (sorting nexin 33 S homeolog)

GO term: pinocytosis
An endocytosis process that results in the uptake of liquid material by cells from their external environment; literally 'cell drinking'. Liquid is enclosed in vesicles, called pinosomes, formed by invagination of the plasma membrane.
Identifier: GO:0006907
Synonyms: fluid-phase endocytosis
Parent terms: is a endocytosis
Child terms with annotated genes: macropinocytosis (1)
